anthra(1,9-cd)pyrazol-6(2H)-one
Homo sapiens, Harmonizome dataset CTD Gene-Chemical Interactions

Link: http://ctdbase.org/detail.go?type=chem&acc=C432165
Set type: chemical
Association: gene-chemical associations by manual literature curation
Measurement: association by literature curation

Genes (175):
MAP3K1, IL12B, FGF7, BAK1, HIF1A, NGFR, PROCR, TAC1, ATF3, CLDN4, CASP2, AQP1, APOA1, XIAP, MYC, PON2, BIRC5, CXCL8, RXRA, HSPA5, ATF2, EDNRB, FOS, SGK1, TNFRSF11B,
BID, CCL2, SLC18A2, SOD2, APP, TNFRSF10B, SMAD3, MMP1, CXCL2, MAPK14, MAPK9, NQO1, SULT1A1, PRKCD, GADD45A, CYP1A1, EDNRA, CASP9, CYCS, SRRT, AHR, HSF1, CAMK2A, CASP4, BCL2,
PPARD, TNF, SOX2, STAT3, INS, CPEB1, LEPR, CYBA, BCL2L11, CEBPB, VCAM1, MMP9, HSPB1, CCNB1, FSHB, GSTA4, CASP7, GCLM, EGR1, MAPK1, RELA, CD14, DYRK1A, PRF1, SCD,
FASLG, CDC25C, MCL1, CD207, CDH1, APOD, GATA2, GJA1, TRHR, ELK1, TGFB1, CAT, EIF4BP1, HSPA6, SREBF1, VEGFA, IFNG, NFE2L2, MAPKAPK2, IRS1, CSF2, RB1, TALDO1, MMP13, NOS2,
BCL2L1, PPARG, ETFA, CHUK, FAS, CTF1, TP53, GDF15, NFKBIA, ERN1, PTEN, HMOX1, H3-4, MAPK8, PARP1, HSPA9, CYP19A1, FGF19, VDR, AKT1, TOP1, IKBKB, MMP3, MIF, PLAU,
NFKB1, PTGS2, CSNK1D, CASP6, EGFR, TNFSF10, IL1B, IL18, CEBPD, FGF2, BAX, F2, GPT, NCF1, EGF, AIFM1, BAG3, NR3C1, IL1A, CDK2, MMP2, GABPA, MAPK3, CASP3, DDIT3,
MCM2, MMP12, GCLC, BNIP3, BAD, NGF, ITGAM, CASP8, CCND1, ACHE, FADD, JUN, IL6, RPS6KB1, PCNA, F3, BDNF, GADD45B, PDGFRB, FGF1, CEBPA, CDK1, CDKN1A, ALOX5, INSR
